NAC042 binding targets
Arabidopsis thaliana, Plant Cistrome DAP-seq (O'Malley et al. 2016)

Family: NAC
Product: NAC domain containing protein 42
GEO sample: GSM1925547
Assay: DAP-seq on native, methylated leaf genomic DNA
Peaks: 6110
Target rule: peak summit from 1,000 bp upstream to 200 bp downstream of the gene start

Genes with a peak near their start (2242):
AAC1, AAE15, AAE5, AAE7, ABA2, ABCA1, ABCA11, ABCA12, ABCA6, ABCB12, ABCB17, ABCB21, ABCB9, ABCG12, ABCG34, ABCG35, ABCG5, ABCI10, ABCI16, ACA7, ACC1, ACDO1, ACHT4, ACI1, ACR7,
ACR8, ACX2, ACX3, ADAP, ADT6, AFH1, AGC1.5, AGD6, AGL102, AGL14, AGL51, AGL75, AGL83, AGL99, AGP1, AGP15, AHG1, AHP5, AIG2L, AIRP2, AK-HSDH I, AKN2, AKR2, AKR4C11, ALDH10A9,
ALE2, ALG3, AMP1, AMSH2, AMT1;5, AMY1, AN, ANN5, ANNAT4, AOX1A, AP4.3A, APD2, APEM9, APG10, APK2A, APPB1, APPR6, APTX, APX1, APX3, APX6, ARF1, ARF6, ARF9, ARLA1C,
ARP6, ARR9, ASG3, ASG4, ASHR2, ASIL2, ASML2, ASN1, ASY3, AT1G01305, AT1G01310, AT1G01350, AT1G01390, AT1G01453, AT1G01540, AT1G01810, AT1G02060, AT1G02150, AT1G02960, AT1G03010, AT1G03106, AT1G03910, AT1G04171, AT1G04445, AT1G04930,
AT1G04945, AT1G04990, AT1G05060, AT1G05150, AT1G05370, AT1G05520, AT1G06002, AT1G06010, AT1G06380, AT1G06720, AT1G06750, AT1G06840, AT1G06923, AT1G07160, AT1G07270, AT1G07885, AT1G08390, AT1G08400, AT1G08592, AT1G09245, AT1G09290, AT1G09400, AT1G09410, AT1G09575, AT1G10040,
AT1G10050, AT1G10140, AT1G10390, AT1G10590, AT1G11160, AT1G11170, AT1G11210, AT1G11300, AT1G11510, AT1G11572, AT1G11670, AT1G11740, AT1G11765, AT1G11850, AT1G11860, AT1G12000, AT1G12030, AT1G12390, AT1G12960, AT1G13810, AT1G14600, AT1G14970, AT1G15045, AT1G15060, AT1G15230,
AT1G15240, AT1G15470, AT1G15840, AT1G16040, AT1G16100, AT1G16310, AT1G16445, AT1G16560, AT1G16930, AT1G17850, AT1G17860, AT1G18270, AT1G18280, AT1G18540, AT1G18680, AT1G18720, AT1G18760, AT1G19000, AT1G19010, AT1G19190, AT1G19210, AT1G19485, AT1G19880, AT1G19970, AT1G19980,
AT1G20310, AT1G20380, AT1G20460, AT1G20515, AT1G20530, AT1G20750, AT1G20760, AT1G21350, AT1G21651, AT1G21680, AT1G21975, AT1G22140, AT1G22190, AT1G22790, AT1G23040, AT1G23220, AT1G23280, AT1G23410, AT1G23510, AT1G23720, AT1G23810, AT1G24267, AT1G24600, AT1G25275, AT1G26160,
AT1G26300, AT1G26490, AT1G26500, AT1G26650, AT1G26900, AT1G27050, AT1G27300, AT1G27580, AT1G27590, AT1G27700, AT1G27990, AT1G28000, AT1G28080, AT1G28760, AT1G29041, AT1G29240, AT1G29640, AT1G29680, AT1G29965, AT1G30020, AT1G30320, AT1G30350, AT1G30795, AT1G30800, AT1G30880,
AT1G30890, AT1G31410, AT1G31550, AT1G31760, AT1G31780, AT1G32140, AT1G32470, AT1G32570, AT1G33250, AT1G33290, AT1G33420, AT1G33530, AT1G33840, AT1G34150, AT1G34520, AT1G34750, AT1G35420, AT1G43000, AT1G44770, AT1G44780, AT1G45000, AT1G45165, AT1G45170, AT1G45180, AT1G45238,
AT1G45240, AT1G47271, AT1G47800, AT1G48330, AT1G48550, AT1G48560, AT1G48980, AT1G49000, AT1G49032, AT1G49110, AT1G49390, AT1G49520, AT1G49560, AT1G50720, AT1G50880, AT1G50980, AT1G51210, AT1G51355, AT1G52320, AT1G52325, AT1G52343, AT1G52347, AT1G52510, AT1G52550, AT1G52560,
AT1G52590, AT1G52600, AT1G52820, AT1G52860, AT1G52870, AT1G53163, AT1G53180, AT1G53250, AT1G53560, AT1G53625, AT1G53935, AT1G54020, AT1G54230, AT1G54290, AT1G54300, AT1G54530, AT1G55140, AT1G55546, AT1G55680, AT1G55805, AT1G55880, AT1G55890, AT1G56020, AT1G56145, AT1G56220,
AT1G56540, AT1G57600, AT1G58110, AT1G58602, AT1G59970, AT1G60080, AT1G60230, AT1G61470, AT1G61780, AT1G61920, AT1G62170, AT1G62520, AT1G63420, AT1G63810, AT1G64010, AT1G64020, AT1G64470, AT1G64500, AT1G65000, AT1G65020, AT1G65030, AT1G65080, AT1G65130, AT1G65140, AT1G65690,
AT1G66220, AT1G66345, AT1G66420, AT1G66430, AT1G67120, AT1G67170, AT1G67400, AT1G67700, AT1G67855, AT1G67920, AT1G68200, AT1G68845, AT1G69000, AT1G69510, AT1G69520, AT1G69900, AT1G70209, AT1G70600, AT1G70640, AT1G71020, AT1G71470, AT1G71690, AT1G71865, AT1G72110, AT1G72120,
AT1G72270, AT1G72350, AT1G72500, AT1G72740, AT1G72800, AT1G72810, AT1G73240, AT1G73530, AT1G73560, AT1G73570, AT1G73602, AT1G73655, AT1G73750, AT1G73885, AT1G73970, AT1G73980, AT1G74270, AT1G74330, AT1G74350, AT1G74360, AT1G74370, AT1G75090, AT1G75160, AT1G75170, AT1G75200,
AT1G75210, AT1G75400, AT1G75580, AT1G75990, AT1G76020, AT1G76570, AT1G76720, AT1G76954, AT1G77260, AT1G77270, AT1G77280, AT1G77370, AT1G77405, AT1G77420, AT1G77480, AT1G77640, AT1G77770, AT1G77815, AT1G77890, AT1G78040, AT1G78140, AT1G78150, AT1G78280, AT1G78450, AT1G78520,
AT1G78620, AT1G78640, AT1G78760, AT1G78820, AT1G78910, AT1G78915, AT1G78940, AT1G78990, AT1G80060, AT1G80150, AT1G80180, AT1G80230, AT1G80720, AT1G80990, AT2G01023, AT2G01370, AT2G01680, AT2G01970, AT2G02023, AT2G02026, AT2G02030, AT2G02370, AT2G02400, AT2G02410, AT2G03110,
AT2G03250, AT2G03380, AT2G04410, AT2G04420, AT2G04680, AT2G04740, AT2G05140, AT2G05330, AT2G05600, AT2G08986, AT2G10450, AT2G12475, AT2G13422, AT2G13550, AT2G14290, AT2G14692, AT2G15327, AT2G15580, AT2G15630, AT2G15880, AT2G15980, AT2G16710, AT2G17020, AT2G17350, AT2G17360,
AT2G17860, AT2G18330, AT2G18340, AT2G18520, AT2G18740, AT2G18840, AT2G18876, AT2G18917, AT2G18920, AT2G18930, AT2G18980, AT2G19130, AT2G19630, AT2G19700, AT2G19710, AT2G20250, AT2G20480, AT2G20720, AT2G20725, AT2G20740, AT2G20805, AT2G20820, AT2G21290, AT2G21440, AT2G21500,
AT2G21690, AT2G21700, AT2G22100, AT2G22110, AT2G22120, AT2G22600, AT2G22795, AT2G23348, AT2G23370, AT2G24410, AT2G24550, AT2G24990, AT2G25570, AT2G25740, AT2G26800, AT2G27420, AT2G27570, AT2G27720, AT2G28620, AT2G28710, AT2G28920, AT2G29065, AT2G29360, AT2G29780, AT2G29930,
AT2G30115, AT2G30530, AT2G30630, AT2G30690, AT2G31730, AT2G32050, AT2G32110, AT2G32170, AT2G32275, AT2G32415, AT2G32520, AT2G32970, AT2G33006, AT2G33010, AT2G33180, AT2G33400, AT2G33550, AT2G33655, AT2G34100, AT2G34170, AT2G34280, AT2G34740, AT2G34810, AT2G34970, AT2G34990,
AT2G35430, AT2G35640, AT2G35910, AT2G36030, AT2G36261, AT2G36580, AT2G36695, AT2G37150, AT2G37160, AT2G37200, AT2G37510, AT2G37530, AT2G37660, AT2G38330, AT2G38350, AT2G38690, AT2G38695, AT2G38820, AT2G38905, AT2G39020, AT2G39260, AT2G39270, AT2G40205, AT2G40450, AT2G40650,
AT2G40660, AT2G40910, AT2G41160, AT2G41250, AT2G41410, AT2G41480, AT2G41640, AT2G41705, AT2G41750, AT2G41760, AT2G41905, AT2G42110, AT2G42290, AT2G42300, AT2G42670, AT2G42770, AT2G42780, AT2G43140, AT2G43210, AT2G43220, AT2G43300, AT2G43370, AT2G43700, AT2G43770, AT2G43860,
AT2G43871, AT2G44210, AT2G44390, AT2G44410, AT2G44510, AT2G44730, AT2G44735, AT2G45620, AT2G45720, AT2G45850, AT2G45990, AT2G46170, AT2G46230, AT2G46375, AT2G46600, AT2G46620, AT2G47740, AT2G48000, AT2G48030, AT3G01060, AT3G01190, AT3G01202, AT3G01210, AT3G01311, AT3G01620,
AT3G01850, AT3G01860, AT3G01930, AT3G02330, AT3G02335, AT3G02340, AT3G02630, AT3G02740, AT3G02900, AT3G03000, AT3G03130, AT3G03140, AT3G03272, AT3G03280, AT3G03890, AT3G04250, AT3G04330, AT3G04600, AT3G04820, AT3G04830, AT3G04890, AT3G04930, AT3G05130, AT3G05250, AT3G05345,
AT3G05410, AT3G05620, AT3G05625, AT3G06145, AT3G06460, AT3G06545, AT3G06770, AT3G06920, AT3G07910, AT3G08670, AT3G08880, AT3G08910, AT3G08920, AT3G08930, AT3G08960, AT3G09000, AT3G09010, AT3G09060, AT3G09320, AT3G09340, AT3G09410, AT3G09430, AT3G09540, AT3G09550, AT3G09570,
AT3G09630, AT3G09925, AT3G09970, AT3G10015, AT3G10030, AT3G10060, AT3G10300, AT3G10580, AT3G10680, AT3G10790, AT3G10986, AT3G11120, AT3G11370, AT3G11385, AT3G11395, AT3G11450, AT3G11460, AT3G11470, AT3G11510, AT3G11760, AT3G12350, AT3G12420, AT3G12502, AT3G12545, AT3G12870,
AT3G13280, AT3G13410, AT3G13420, AT3G13525, AT3G13740, AT3G13770, AT3G13845, AT3G14100, AT3G14120, AT3G14600, AT3G14730, AT3G14750, AT3G14855, AT3G15180, AT3G15520, AT3G15780, AT3G15860, AT3G16510, AT3G16650, AT3G17350, AT3G17550, AT3G17560, AT3G17580, AT3G17670, AT3G17800,
AT3G17845, AT3G18020, AT3G18815, AT3G19235, AT3G19274, AT3G19390, AT3G19508, AT3G19615, AT3G19920, AT3G19990, AT3G20160, AT3G20200, AT3G21000, AT3G21140, AT3G21300, AT3G21310, AT3G21330, AT3G21690, AT3G21755, AT3G21945, AT3G22180, AT3G22290, AT3G22410, AT3G22570, AT3G22670,
AT3G22968, AT3G22970, AT3G22980, AT3G23420, AT3G24030, AT3G24200, AT3G24230, AT3G24480, AT3G24517, AT3G24670, AT3G25210, AT3G25610, AT3G25810, AT3G25855, AT3G25930, AT3G25940, AT3G26130, AT3G26360, AT3G26370, AT3G26490, AT3G26539, AT3G26580, AT3G26910, AT3G26990, AT3G27090,
AT3G27110, AT3G27180, AT3G27200, AT3G27325, AT3G27510, AT3G27860, AT3G28330, AT3G28460, AT3G28690, AT3G28900, AT3G29010, AT3G29195, AT3G29240, AT3G29375, AT3G41979, AT3G42148, AT3G42150, AT3G43180, AT3G43250, AT3G43710, AT3G44100, AT3G44428, AT3G44700, AT3G45420, AT3G45490,
AT3G45620, AT3G45740, AT3G45990, AT3G46210, AT3G46220, AT3G46500, AT3G46720, AT3G46750, AT3G46890, AT3G46950, AT3G47020, AT3G47341, AT3G47380, AT3G47530, AT3G47890, AT3G48120, AT3G48209, AT3G48275, AT3G48450, AT3G48620, AT3G49051, AT3G49055, AT3G49230, AT3G49320, AT3G49330,
AT3G49668, AT3G49744, AT3G49890, AT3G50230, AT3G50370, AT3G50430, AT3G50650, AT3G50651, AT3G50682, AT3G50751, AT3G50780, AT3G50790, AT3G50800, AT3G50825, AT3G50835, AT3G50895, AT3G51057, AT3G51070, AT3G51230, AT3G51265, AT3G51270, AT3G51320, AT3G51890, AT3G52765, AT3G52860,
AT3G52960, AT3G53320, AT3G54190, AT3G54200, AT3G54510, AT3G54630, AT3G55410, AT3G55566, AT3G55720, AT3G55780, AT3G56020, AT3G56050, AT3G56320, AT3G56408, AT3G56510, AT3G56570, AT3G56760, AT3G57340, AT3G57370, AT3G57540, AT3G57570, AT3G57590, AT3G57720, AT3G57810, AT3G57980,
AT3G58020, AT3G58180, AT3G58210, AT3G58250, AT3G58440, AT3G58630, AT3G58660, AT3G58877, AT3G58900, AT3G58940, AT3G58980, AT3G59080, AT3G59270, AT3G59290, AT3G60070, AT3G60080, AT3G60110, AT3G60180, AT3G60200, AT3G60480, AT3G60490, AT3G60670, AT3G60897, AT3G61260, AT3G61270,
AT3G61310, AT3G61320, AT3G61678, AT3G61825, AT3G61870, AT3G61950, AT3G62590, AT3G62620, AT3G63003, AT3G63006, AT3G63380, AT4G00560, AT4G00590, AT4G00840, AT4G00980, AT4G00985, AT4G01200, AT4G01270, AT4G01280, AT4G01328, AT4G01330, AT4G01570, AT4G01735, AT4G01740, AT4G01760,
AT4G01870, AT4G01920, AT4G02005, AT4G02030, AT4G02230, AT4G02250, AT4G02405, AT4G02650, AT4G02760, AT4G02820, AT4G02830, AT4G03000, AT4G03620, AT4G03630, AT4G04320, AT4G04480, AT4G04690, AT4G04790, AT4G05091, AT4G05540, AT4G07408, AT4G08455, AT4G09040, AT4G09100, AT4G09130,
AT4G09300, AT4G09440, AT4G09970, AT4G10500, AT4G10507, AT4G10740, AT4G10955, AT4G11040, AT4G11175, AT4G11670, AT4G11730, AT4G11876, AT4G12010, AT4G12065, AT4G12220, AT4G12230, AT4G12710, AT4G12917, AT4G12950, AT4G13070, AT4G13265, AT4G13270, AT4G13400, AT4G13490, AT4G13710,
AT4G13730, AT4G13760, AT4G14230, AT4G14310, AT4G14315, AT4G14620, AT4G14622, AT4G14730, AT4G14805, AT4G15270, AT4G15520, AT4G15640, AT4G15650, AT4G15885, AT4G16060, AT4G16080, AT4G16095, AT4G16155, AT4G16500, AT4G16510, AT4G16745, AT4G16748, AT4G16750, AT4G16835, AT4G16850,
AT4G17010, AT4G17020, AT4G17070, AT4G17100, AT4G17560, AT4G17700, AT4G17780, AT4G17790, AT4G17860, AT4G17920, AT4G17930, AT4G18230, AT4G18422, AT4G18440, AT4G19130, AT4G19140, AT4G19220, AT4G19390, AT4G19520, AT4G19980, AT4G20040, AT4G20080, AT4G20210, AT4G20325, AT4G20840,
AT4G20920, AT4G21705, AT4G21770, AT4G21780, AT4G21820, AT4G21903, AT4G21926, AT4G22240, AT4G22592, AT4G22940, AT4G23330, AT4G23350, AT4G23420, AT4G23820, AT4G23840, AT4G23880, AT4G23882, AT4G23950, AT4G24730, AT4G24920, AT4G25070, AT4G25090, AT4G25410, AT4G25710, AT4G25719,
AT4G26095, AT4G26120, AT4G26310, AT4G26380, AT4G26820, AT4G26830, AT4G27050, AT4G27290, AT4G27585, AT4G27610, AT4G27700, AT4G27875, AT4G27880, AT4G28030, AT4G28162, AT4G28170, AT4G28230, AT4G28290, AT4G28310, AT4G28330, AT4G28480, AT4G28652, AT4G28815, AT4G29100, AT4G29103,
AT4G29400, AT4G29790, AT4G29870, AT4G30000, AT4G30010, AT4G30097, AT4G30100, AT4G30150, AT4G30310, AT4G30540, AT4G30630, AT4G30680, AT4G30845, AT4G30900, AT4G31020, AT4G31070, AT4G31340, AT4G31350, AT4G31520, AT4G31530, AT4G32060, AT4G32140, AT4G32160, AT4G32250, AT4G32350,
AT4G32680, AT4G32990, AT4G33060, AT4G33150, AT4G33400, AT4G33467, AT4G33480, AT4G33560, AT4G33590, AT4G33625, AT4G33640, AT4G33660, AT4G33810, AT4G34090, AT4G34330, AT4G34500, AT4G34690, AT4G34950, AT4G35030, AT4G35320, AT4G35335, AT4G35530, AT4G35540, AT4G35670, AT4G35980,
AT4G36130, AT4G36140, AT4G36150, AT4G36190, AT4G36270, AT4G36610, AT4G36660, AT4G36750, AT4G36770, AT4G36790, AT4G37020, AT4G37820, AT4G38030, AT4G38040, AT4G38070, AT4G38540, AT4G38552, AT4G38560, AT4G38890, AT4G39270, AT4G39670, AT4G39680, AT4G39756, AT4G39795, AT4G39820,
AT4G39930, AT4G40040, AT4G40080, AT5G01030, AT5G01070, AT5G01160, AT5G01175, AT5G01225, AT5G01470, AT5G01732, AT5G01780, AT5G01790, AT5G01950, AT5G01960, AT5G02050, AT5G02060, AT5G02070, AT5G02080, AT5G02615, AT5G02640, AT5G02740, AT5G02830, AT5G02850, AT5G02960, AT5G02970,
AT5G02980, AT5G03310, AT5G03370, AT5G03660, AT5G03905, AT5G03930, AT5G04160, AT5G04170, AT5G04238, AT5G04320, AT5G04710, AT5G05200, AT5G05210, AT5G05330, AT5G05370, AT5G05435, AT5G05800, AT5G05990, AT5G06210, AT5G06280, AT5G06330, AT5G06350, AT5G06480, AT5G06700, AT5G06750,
AT5G06755, AT5G07090, AT5G07580, AT5G07600, AT5G07610, AT5G07730, AT5G08139, AT5G08230, AT5G08315, AT5G08320, AT5G08505, AT5G08510, AT5G08630, AT5G09390, AT5G09430, AT5G09620, AT5G09890, AT5G10460, AT5G10530, AT5G10590, AT5G10700, AT5G10710, AT5G10820, AT5G10830, AT5G10900,
AT5G10910, AT5G10946, AT5G10990, AT5G11310, AT5G11620, AT5G11650, AT5G11840, AT5G11970, AT5G12010, AT5G12070, AT5G12100, AT5G12280, AT5G12850, AT5G13340, AT5G13350, AT5G13380, AT5G14030, AT5G14150, AT5G14230, AT5G14260, AT5G14480, AT5G14850, AT5G14860, AT5G14990, AT5G15175,
AT5G15400, AT5G15510, AT5G15570, AT5G15845, AT5G16090, AT5G16235, AT5G16300, AT5G16340, AT5G16360, AT5G16375, AT5G16410, AT5G16420, AT5G16640, AT5G16860, AT5G16990, AT5G17070, AT5G17360, AT5G17660, AT5G17670, AT5G18210, AT5G18220, AT5G18525, AT5G18540, AT5G18630, AT5G18661,
AT5G18748, AT5G18750, AT5G18760, AT5G18780, AT5G18850, AT5G18910, AT5G18920, AT5G19070, AT5G20890, AT5G21105, AT5G21970, AT5G22070, AT5G22120, AT5G22180, AT5G22190, AT5G22340, AT5G22760, AT5G23890, AT5G24000, AT5G24155, AT5G24165, AT5G24170, AT5G24450, AT5G24460, AT5G24570,
AT5G24650, AT5G25430, AT5G25440, AT5G25450, AT5G25475, AT5G25600, AT5G26180, AT5G26600, AT5G26790, AT5G27920, AT5G27980, AT5G27990, AT5G28237, AT5G33280, AT5G34780, AT5G35100, AT5G35180, AT5G35430, AT5G37130, AT5G38212, AT5G38220, AT5G38710, AT5G38990, AT5G39000, AT5G39350,
AT5G39450, AT5G39560, AT5G39570, AT5G40270, AT5G40620, AT5G40720, AT5G40880, AT5G41130, AT5G41170, AT5G41190, AT5G41265, AT5G41590, AT5G41850, AT5G42140, AT5G42290, AT5G42370, AT5G42960, AT5G43560, AT5G44230, AT5G44330, AT5G44400, AT5G44550, AT5G44569, AT5G44570, AT5G44960,
AT5G45170, AT5G45910, AT5G45990, AT5G46300, AT5G46520, AT5G46940, AT5G47050, AT5G47090, AT5G47229, AT5G47455, AT5G47690, AT5G47700, AT5G47710, AT5G48020, AT5G48270, AT5G48510, AT5G49200, AT5G49210, AT5G49280, AT5G49555, AT5G49560, AT5G50070, AT5G50136, AT5G50140, AT5G51260,
AT5G51380, AT5G51795, AT5G51900, AT5G52180, AT5G52410, AT5G52700, AT5G53050, AT5G53220, AT5G53260, AT5G53310, AT5G53640, AT5G53650, AT5G53800, AT5G53810, AT5G53820, AT5G53850, AT5G54000, AT5G54130, AT5G54210, AT5G54365, AT5G54370, AT5G54865, AT5G54870, AT5G55040, AT5G55131,
AT5G55210, AT5G55220, AT5G55360, AT5G55440, AT5G55505, AT5G55508, AT5G55580, AT5G55950, AT5G56365, AT5G56480, AT5G56800, AT5G57120, AT5G57150, AT5G57170, AT5G57580, AT5G57610, AT5G57720, AT5G57890, AT5G58000, AT5G58450, AT5G58510, AT5G58520, AT5G58570, AT5G58575, AT5G58720,
AT5G58980, AT5G58990, AT5G59050, AT5G59055, AT5G59060, AT5G59070, AT5G59500, AT5G59530, AT5G59650, AT5G59945, AT5G59960, AT5G60000, AT5G60010, AT5G60030, AT5G60270, AT5G60590, AT5G60930, AT5G60940, AT5G60963, AT5G60964, AT5G61340, AT5G61360, AT5G61540, AT5G61620, AT5G61940,
AT5G61990, AT5G62440, AT5G62460, AT5G62650, AT5G63080, AT5G63085, AT5G63370, AT5G63700, AT5G64090, AT5G64230, AT5G64320, AT5G64430, AT5G64460, AT5G64480, AT5G64540, AT5G64541, AT5G64690, AT5G65120, AT5G65130, AT5G65205, AT5G65207, AT5G65250, AT5G65260, AT5G65440, AT5G65470,
AT5G65560, AT5G65570, AT5G65820, AT5G66005, AT5G66010, AT5G66270, AT5G66820, AT5G66900, AT5G67170, AT5G67200, AT5G67410, AT5G67455, AT5G67460, AT5G67540, ATBRXL2, ATE2F2, ATERDJ3A, ATG8B, ATGA2OX1, ATGRIP, ATI1, ATL2, ATLP-1, ATMAK3, ATPI4K ALPHA,
ATRAD17, ATSAC1B, ATTPPA, AUR2, B73, BAM7, BAP1, BAP2, BAS, BAT5, BBX13, BBX14, BBX17, BCB, BCS1, BEH3, BETA-OHASE 2, BETA-UP, BGAL4, BGL2, BGLU17, BGLU19, BGLU27, BGLU34, BGLU4,
bHLH093, BHLH100, BIN4, BIO1, BIO2, BLH3, BLI, BOR4, BRCC36A, BRH1, BRL3, BS14A, BSK1, BSK11, BSK3, BTI3, BTS, BZIP24, bZIP42, bZIP68, C/VIF1, CAD1, CAF2, CAT1, CAT5,
CAT7, CAX7, CB5-E, CBSX3, CBSX4, CCMH, CCP2, CCR1, CDEF1, CDKC;1, CDL1, CDPK1, CEL5, CEN2, CER4, CER9, CESA10, CHR17, CHR4, CHX16, CHX24, CIB22, CID13, CIP8, CIPK12,
CIPK16, CIPK18, CIPK19, CK1, CKB1, CKS, CKX2, CLC-E, CLF, CLPC1, CLPP6, CLPR4, CLPS3, CLUB, CLV1, CLV3, CNGC10, CNX3, CNX5, CO, COBL10, COPT3, CP1, CP12-3, CPD,
CPK15, CPL3, CPT, CRK13, CRK3, CRK36, CRK37, CRK7, CRK8, CRR22, CRTISO, CSK, CSLB02, CW14, CXE17, CXIP4, CYCA2;4, CYCH;1, CYP51G1, CYP709B2, CYP71A13, CYP71B10, CYP71B2, CYP71B25, CYP76C2,
CYP77B1, CYP86C2, CYP89A2, CYSB, DAN1, DAZ3, DBE1, DDF1, DECOY, DEG3, DER2.1, DG1, DGD2, DHAR3, DHDPS1, DI21, DIN11, DJ1B, DPE2, DPMS3, DREB2A, DRNL, DRT112, DSK2, DUO1,
DUT1, DWA1, E1 ALPHA, ECT1, EDA18, EDR2, EICBP.B, EIF3G2, eIFiso4G1, eIFiso4G2, EIR1, ELF6, emb1379, emb1473, EMB1873, EMB2219, EMB2279, emb2410, EMB2423, emb2737, EMB2766, EMB2816, EMB3103, EMB3135, EMF1,
ENGase85B, ENO1, ENODL16, ENODL7, EPS1, ERD2, ERF2, ERL2, ERS, ESP4, EX1, EXL6, EXO70D2, EXO70D3, EXO70F1, EXO70H4, EXP3, EXPA16, EXPB2, F3H, FAC19, FAH1, FAP2, FBL17, FBW2,
FBX2, FEI1, FH19, FH3, FH8, FHY1, FIM1, FIP2, FIS1B, FLA17, FLA18, FLP, FLS1, FLS2, FLS5, FLU, FMN/FHY, FMO GS-OX1, FNR1, FP3, FRO1, FRS6, FTRA2, FUS9, FXG1,
FZL, G3Pp4, GA3OX4, GAT1_2.1, GATA12, GAUT4, GBF4, GCN2, GDU1, GGP1, GH3.4, GIF3, GLB3, GLCAK, GLE1, GLR1.4, GLX1, GMII, GolS2, GolS7, GONST5, GOX1, GR-RBP5, GRF6, GRF8,
GRP17, GRP19, GRP23, GRP2B, GSK1, GSL1, GSL11, GSTF9, GSTU12, GSTU7, GTE2, GTG1, GTR2, GulLO4, GUN4, HA11, HAM2, HB-12, HB26, HBP5, HCEF1, HCF208, HCT, HEMB1, HEME2,
HEXO3, HGO, HIP1, HL, HMA3, HMT2, HMT3, HO4, HOL3, HOS15, HPR3, HSFB2A, HSFB4, HSP18.2, Hsp89.1, HTA8, HUB1, HVA22H, HVA22K, HWI1, HXK2, IAA20, IAA28, IAA29, ICK1,
ICK3, ICK5, ICME-LIKE2, IDA, IDD1, IDH-IV, IDH-V, IGMT1, IGMT4, IM, IMPA-9, IMS1, INDH, IRT3, JAZ12, JAZ5, KAT3, KCO2, KCO6, KCS10, KCS14, KCS17, KDTA, KEA1, KLCR1,
KLCR2, KRP6, KT5, KUF1, LACS6, LAP6, LBD27, LBD4, LCL1, LCR55, LEJ2, LEP, LFR, LFY, Lhca5, LHCB5, LIG6, LKP2, LNO1, LPA1, LPA2, LPA66, LPP2, LPPgamma, LSH1,
LSH10, LSM8, LSMT-L, LUP5, LysoPL2, MAF1, MAN1, MAP1B, MAP70-2, MAPKKK19, MBD10, MBD7, MBF1A, MCM9, MDAR6, MEB1, MED32, MEE23, MEE27, MEE49, MEE50, MEF19, MEF8, MGL, MGT9,
MIF3, MIOX2, MIOX4, MIR156d, MIR163, MIR417, MIR844, MKK10, MKP2, MLO12, MLO15, MLO5, MLP329, MORF3, MORF4, MORF6, MOS2, MOS6, MPK17, MRB1, MRPL11, MSRB3, MT1B, MTM2, MTP11,
MUR3, MYB101, MYB11, MYB122, MYB30, MYB79, MYB87, MYBR1, NAC003, NAC028, NAC041, NAC048, NAC077, NAD-ME1, NAMT1, NAP7, NCED4, NCED5, NDB2, NdhN, NDL1, NEK6, NET3C, NF-YB1, NF-YC1,
NF-YC7, NF-YC8, NFD4, NFS1, NHD1, NHL25, NHX4, NHX5, NHX6, NIA1, NIG1, NIMIN1, NOP10, NOXY2, NPX1, NRAMP3, NRPC1, NRPD7, NTH2, NTMC2T5.2, NUDT2, NUDT4, NUDT7, OBP1, OBP4,
OFP17, OFP4, OGG1, OMR1, OPR2, OPT3, ORC4, ORC6, ORP3B, OVA6, OXS2, p24beta2, PAA1, PAD3, PAH1, PAP1, PAP15, PAP22, PCB2, PCN, PD1, PDV1, PEN3, PERK12, PERK14,
PERK6, PETE1, PEX10, PEX11C, PEX6, PFK5, PGSIP6, PHE1, Phox3, PHR1, PHT1;9, PHT4;5, PHYC, PI-4KBETA2, PIMT1, PIN1, PIP3, PIPK10, PIPK11, PIRL3, PKS2, PKT4, PLA2A, PLDEPSILON, PLDP1,
PLDP2, PLL5, PMD2, PMP22, PNM1, PnsB4, POD1, POLD3, PP2-B10, PP2CG1, PPAN, PPC2, PPD1, PPR40, PR1, PRA1.A3, PRA1.B3, PRA7, PREP1, PRXIIF, PSAE-1, PSAE-2, PSAO, PSB29, PSD2,
PTAC15, PTAC16, PTB1, PUM20, PUM21, PUM4, PXMT1, PYD1, PYK10, PYL5, PYL7, PyrD, RABA1b, RAD5, RAD51C, RAD54, RALF23, RALFL17, RALFL19, RALFL32, RBL14, RCD1, RD19, RDM1, REV3,
RFC1, RGL1, RGP1, RGP5, RH20, RH36, RIC3, RK1, RKF3, RLM1, RLP15, RLP20, RLP23, RLP38, RLP50, RLP52, RLP57, RNL, ROD1, ROL5, ROPGEF6, ROPGEF9, RPB5D, RPI2, RPK2,
RPL10B, RPL23AA, RPL27AB, RPL3B, RPN1B, RPN8A, RPP13, RPS28, RPT4A, RS31a, RSR4, RTFL3, RTNLB3, RUG3, SAE1A, SARA1A, SBH1, SBP2, SBT3.12, SBT4.13, SCAR4, SCE1, SCO2, SCPL12, scpl42,
SCRL23, SCRL25, SDF2, SDH2-1, SDN2, SDP1-LIKE, SDP6, SDR5, SDRB, SEC, SECA2, SEN1, SERAT2;1, SFH12, SGR2, SHA, SHH1, SHN1, SIB1, SIP1, SK13, SK8, sks8, SLO1, SmD3,
SNX2b, SPDS2, SPHK1, SPL2, SPO11-2, SPPA, SPPL1, SPPL2, SPPL4, SPPL5, SPT1, SQE2, SQP1, SRC2, SRO2, SS4, ST2B, STIPL1, STOP1, STR16, SUC5, SULA, SULTR3;4, SUMO1, SUR1,
SUS2, SUS6, SUT2, SWI3C, SYP52, TAF15b, TAFII21, TAPX, TBL1, TBL12, TBL16, TBL2, TBL32, TCH2, TCP11, TCTP, TDP1, TED7, TET12, TET14, THH1, THI2.1, TI2, TIC, Tic20-I,
TIL1, TIM17-1, TIM23-2, TIM44-1, TIN1, TLP2, TMM, TOC1, TOC64-III, TOC75-III, TOM2B, TOP1BETA, TPPG, TRB2, TRFL6, TRFL8, TRFL9, TRM10, TRM4, TRM82, TRN1, TRP1, TRX-M4, TRX3, TRXF1,
TSD2, TSPO, TT12, TT5, TTL3, TTL4, TXR1, U1-70K, U3D, UBA1, UBC10, UBC9, UBP24, UBP7, UCP3, UGD2, UGE1, UGE5, UGLYAH, UGT73C2, UGT76C1, UGT78D3, UGT85A2, UGT85A4, UGT87A2,
UGT88A1, UKL3, UKL5, ULP1A, UMAMIT1, UMAMIT42, UMAMIT43-psi, UMAMIT44, UMAMIT46, UMAMIT47, UPL6, VAB1, VAD1, VAMP711, VOZ2, VP2, VPS9B, VTC5, WAK5, WDL1, WPP3, WRKY47, WRKY48, WRKY58, WRKY62,
WRKY75, WRKY8, WTF9, XCT, XERO1, XRCC2, XRN3, XRN4, XTH19, XTH20, XXT3, XXT4, YLS5, YUC7, ZAT11, ZFHD1, ZFP5
